# ETV5 (ETS variant transcription factor 5)

Organism: Homo sapiens
Source: ChEA3 tissue library, osteoblast
Content: genes co-expressed with the factor in samples of this tissue

Co-expressed genes (300):
IER3, KIF3C, TOR1A, SLC20A1, NKX3-1, NUDCD3, ACLY, USP5, CDCP1, BFAR, TRPC4AP, BRF2, PPP2R1A, REP15, PHF23, PLAU, PTPRE, CCDC22, PI4K2A, HK1, IFT46, SLC45A3, UCHL1, HSPA9, ACO2,
GFPT2, TMEM44, RP11-453E17.3, KCNJ5-AS1, SLC28A3, DPP3, GOT1, CDIP1, CERS5, GFM2, HBEGF, AC241377.1, ACP7, POLR3A, ENO1, PSMD2, FPR1, RGS3, NRROS, YIPF1, ABHD6, KIAA1191, SLC35F2, ATP5F1B, B4GALT6,
LRRC8E, GRPEL1, ATP6V0D1, MIPEP, HSDL1, ADORA2B, FXR2, GRB2, ALDOA, PTDSS1, BCAP31, VPS35, DPY19L2P1, DNAJC5, CSNK2A1, CSF1R, QPCTL, HPCAL1, VOPP1, TEX10, SUPV3L1, YIPF5, ALAS1, TWF2, EIF3B,
VDAC1, GOSR2, CNIH3, MLPH, DAP, PGAM1, RIPPLY2, PLAUR, ALG8, TFB1M, EIF4A1, ACTR1A, ARHGAP22, SSR3, UCK2, NIBAN2, LRRC3, UBE2Z, OSBP2, E2F7, EVA1A, STIP1, PNP, ATP6V1H, GPR39,
IMMT, JPT2, MTCH2, SYTL5, KCNN4, TPI1, SLC35B2, TRIM39, DAD1, SNX11, STX1A, YKT6, C3AR1, SEC23B, CHST11, PKM, FMNL3, LFNG, KATNB1, ZNF408, SPATA2L, GSS, SLC25A17, SH2B3, CEP170,
SNX17, PACC1, XPO5, RDH11, SLC39A14, MIMS1, SMG8, TOP3A, PDCD1LG2, TFIP11, ATP1B3, G6PC3, PLPP4, ELOVL6, ZDHHC13, NRG2, PGAM1P7, MAP7D2, STK32C, PHOSPHO1, XXBAC-BPG181B23.6, JMJD6, PSMD1, CMTM7, TTI1,
WNT5B, NSF, CCT3, EPOP, ARHGAP18, HM13, RPL35P2, CSRNP1, NPLOC4, SPRED3, ALG1, BCL10, GSKIP, PIGU, FRMD5, ST8SIA6, SRPX2, KIF13B, MPP2, IPO4, KYAT1, PRKCZ, HSPA13, TMX2, CNIH2,
VDAC2, FKBP4, SMARCAL1, TRPM2, MMS19, ZNF385D, PES1, FNTB, EIF2B3, DCBLD2, RP5-961K14.1, PRPF4, SCAMP5, GPT2, FASTKD3, DLST, PSMD3, MMP8, PXDNL, CCNO, ASL, ARPC4, TMEM63B, APCDD1L, FASTKD4,
NLRC4, ACOD1, CFAP58, CAPN2, TFRC, SLC22A1, NKX2-6, ADIPOR2, RNF19B, MLX, ADPRS, RHBDF2, HIVEP3, ARSI, RP1-89D4.1, NAT2, AC008592.3, SINHCAF, LRIG1, SHMT2, RPN1, GDNF, MGLL, CREB3, PPAT,
BAK1, FBXO7, PDLIM4, PPIB, AP1B1, PIK3CD, TMED9, POLDIP2, TBC1D7, BYSL, C1orf74, NEK2P2, TUBGCP2, GPRIN1, IL20, ERCC3, CHMP1A, CDPF1, RP11-927P21.9, INTS4, ITGA3, AAR2, ARMC6, SURF4, EAF1,
ASMTL, STYK1, CLDN1, TRAC, DBNL, BCKDHA, RPL23AP53, KRT79, KCNU1, ATG7, TMED3, EDEM1, IL1A, RP11-495P10.9, CANT1, DGKG, TAX1BP3, SUSD5, MLH1, SLC35E4, FARSA, SH3KBP1, VCP, DUSP3, GLDC,
ZW10, SFXN4, COQ10B, TNFSF11, MRPL37, P4HA2, ATP6V1D, ZNF239, RASSF10, ZNF215, HARS1, PIERCE1, GAPDH, HAX1, RTL9, IGHMBP2, PELO, GLA, EFTUD2, FTCDNL1, MAPRE1, RFLNA, RPA1, COPZ1, RCL1
